Organism: Drosophila melanogaster
Source: FlyEnrichr library GO Biological Process 2018
Set type: genes annotated to a Gene Ontology biological process

Genes (10):
Rabex-5 Pten sav Sdr fkh tor RASSF8 foxo Ac76E gt

Gene list: negative regulation of multicellular organism growth (GO:0040015)
